Compounds and their targets, Probes & Drugs
Organism: Homo sapiens

PD135361: MGLL (covalent; biochemical pActivity 6.62); FAAH (covalent)
PD170359: MGLL (covalent; biochemical pActivity 6.62; cellular pActivity 6.62)
PD170352: MGLL (covalent; biochemical pActivity 6.71; cellular pActivity 6.71)
PD139498: MGLL (covalent; biochemical pActivity 6.72); FAAH (covalent; biochemical pActivity 7.27)
PD170369: MGLL (covalent; biochemical pActivity 6.72; cellular pActivity 6.72)
PD135243: MGLL (covalent; biochemical pActivity 6.78); PHGDH (biochemical pActivity 6.24); FAAH (covalent)
PD170358: MGLL (covalent; biochemical pActivity 6.79; cellular pActivity 6.79)
PD170363: MGLL (covalent; biochemical pActivity 6.87; cellular pActivity 6.87)
PD135377: MGLL (covalent; biochemical pActivity 6.88); FAAH (covalent)
PD139500: MGLL (covalent; biochemical pActivity 6.94); FAAH (covalent; biochemical pActivity 8.37)
PD170366: MGLL (covalent; biochemical pActivity 7.03)
PD139506: MGLL (covalent; biochemical pActivity 7.25); FAAH (covalent; biochemical pActivity 7.58)
PD170355: MGLL (covalent; biochemical pActivity 7.27)
PD137782: MGLL (covalent; biochemical pActivity 7.41)
PD170353: MGLL (covalent; biochemical pActivity 7.47); REP (biochemical pActivity 6.39)
PD135364: MGLL (covalent; biochemical pActivity 7.59); FAAH (covalent; biochemical pActivity 5.72)
PD170354: MGLL (covalent; biochemical pActivity 7.66)
PD170365: MGLL (covalent; biochemical pActivity 7.71)
PD170371: MGLL (covalent; biochemical pActivity 7.77; cellular pActivity 7.01)
PD170370: MGLL (covalent; biochemical pActivity 7.94; cellular pActivity 6.65)
PD170405: MGLL (covalent; biochemical pActivity 8.4); PLA2G7 (biochemical pActivity 5.85); ABHD6 (biochemical pActivity 6.18)
PD137789: MGLL (covalent; biochemical pActivity 8.52; cellular pActivity 8.52)
PD137785: MGLL (covalent; biochemical pActivity 8.7)
PD170402: MGLL (covalent; biochemical pActivity 8.7); PLA2G7 (biochemical pActivity 6.0); ABHD6 (biochemical pActivity 5.57)
PD137792: MGLL (covalent; biochemical pActivity 8.72)
PD137788: MGLL (covalent; biochemical pActivity 9.13); FAAH (biochemical pActivity 8.96)
PD170394: MGLL (covalent; biochemical pActivity 9.51); PLA2G7 (biochemical pActivity 5.89); ABHD6 (biochemical pActivity 5.0)
PD137791: MGLL (covalent; biochemical pActivity 9.52); FAAH (biochemical pActivity 9.31)
PD137784: MGLL (covalent; biochemical pActivity 9.74); FAAH (biochemical pActivity 9.17)
compound 36 [PMID: 32429662]: MGLL (inhibitor; biochemical pActivity 7.82)
MJN110: MGLL (inhibitor; biochemical pActivity 8.04; cellular pActivity 8.04)
MAGL-IN-4: MGLL (inhibitor; biochemical pActivity 8.21)
MAGLi 432: MGLL (inhibitor; biochemical pActivity 8.38)
KML29: MGLL (inhibitor; biochemical pActivity 8.5; cellular pActivity 8.23)
LEI-515: MGLL (inhibitor; biochemical pActivity 9.3; cellular pActivity 9.3)
PD193826: MGLL (inhibitor; covalent; biochemical pActivity 7.54)
ABD-1970: MGLL (inhibitor; covalent; biochemical pActivity 7.74); ABHD6 (inhibitor; biochemical pActivity 5.68); PLA2G7 (biochemical pActivity 5.2)
PD137786: MGLL (inhibitor; covalent; biochemical pActivity 9.42); FAAH (biochemical pActivity 6.38)
PD182841: MGMT (biochemical pActivity 5.89)
LOMEGUATRIB: MGMT (biochemical pActivity 8.52; cellular pActivity 8.05)
